# response to UV-A

Organism: Gallus gallus
Source: Gene Ontology annotations
Aspect: biological process
Evidence codes: IEA electronic annotation; ISS sequence or structural similarity

Any process that results in a change in state or activity of a cell or an organism (in terms of movement, secretion, enzyme production, gene expression, etc.) as a result of a UV-A radiation stimulus. UV-A radiation (UV-A light) spans the wavelengths 315 to 400 nm.

Genes annotated directly (2):
- CCND1 (cyclin D1): involved in, ISS
- EGFR (epidermal growth factor receptor): involved in, IEA

Further genes annotated to more specific terms (7):
- OPN5 (opsin 5)
- MMP2 (matrix metallopeptidase 2)
- PPID (peptidylprolyl isomerase D)
- MMP9 (matrix metallopeptidase 9)
- MMP1 (matrix metallopeptidase 1)
- CERS1 (ceramide synthase 1)
- AANAT (aralkylamine N-acetyltransferase)

Identifier: GO:0070141
Synonyms: response to UV-A light stimulus; response to UV-A radiation stimulus; response to UVA light stimulus; response to UVA radiation stimulus
Parent terms: is a response to UV
Child terms with annotated genes: cellular response to UV-A (7)
